# Microdontia

Organism: Homo sapiens
Source: Human Phenotype Ontology gene annotations

Decreased size of the teeth, which can be defined as a mesiodistal tooth diameter (width) more than 2 SD below mean. Alternatively, an apparently decreased maximum width of tooth.

Genes with this phenotype in their diseases (177):
- MED12: blepharophimosis - intellectual disability syndrome, MKB type (OMIM:300895, 2/4)
- GLI1: Ellis-Van Creveld syndrome (ORPHA:289, frequent)
- MBD5: intellectual developmental disorder, autosomal dominant 1 (OMIM:156200, 1/2)
- B3GAT3: Larsen-like syndrome, B3GAT3 type (OMIM:245600)
- FGF10: Lacrimoauriculodentodigital syndrome (ORPHA:2363, occasional)
- MAU2: Cornelia de Lange syndrome 7 (OMIM:621570, 1/17)
- ARID1B: Coffin-Siris syndrome 1 (OMIM:135900, 4/8)
- TBL2: Williams syndrome (ORPHA:904, frequent)
- EDARADD: ectodermal dysplasia 10A, hypohidrotic/hair/nail type, autosomal dominant (OMIM:129490); ectodermal dysplasia 10B, hypohidrotic/hair/tooth type, autosomal recessive (OMIM:224900, 1/1); Oligodontia (ORPHA:99798, frequent)
- PTBP1: STAD syndrome (OMIM:621495, 1/1)
- GTF2IRD1: Williams syndrome (ORPHA:904, frequent)
- FKBP6: Williams syndrome (ORPHA:904, frequent)
- BBS12 (Bardet-Biedl syndrome 12): Bardet-Biedl syndrome (ORPHA:110, occasional)
- DYNC2LI1 (dynein cytoplasmic 2 light intermediate chain 1): Ellis-Van Creveld syndrome (ORPHA:289, frequent)
- PIK3C2A (phosphatidylinositol-4-phosphate 3-kinase catalytic subunit type 2 alpha): Oculoskeletodental syndrome (ORPHA:557003, occasional)
- TWIST2: Ablepharon macrostomia syndrome (ORPHA:920, frequent)
- LRP6: Oligodontia (ORPHA:99798, frequent)
- DPF2: Coffin-Siris syndrome 7 (OMIM:618027, 2/7)
- LTBP3: brachyolmia-amelogenesis imperfecta syndrome (OMIM:601216)
- PIK3R1: SHORT syndrome (ORPHA:3163, frequent)
- FGFR2: LADD syndrome 1 (OMIM:149730, 3/4); Lacrimoauriculodentodigital syndrome (ORPHA:2363, occasional)
- BBS1: Bardet-Biedl syndrome (ORPHA:110, occasional)
- KDM6B: neurodevelopmental disorder with coarse facies and mild distal skeletal abnormalities (OMIM:618505, 1/1)
- GRB10: Silver-Russell syndrome due to maternal uniparental disomy of chromosome 7 (ORPHA:96182, occasional)
- NHP2: dyskeratosis congenita, autosomal recessive 1 (OMIM:224230)
- HIVEP2: intellectual developmental disorder, autosomal dominant 43 (OMIM:616977, 1/6)
- TRPS1: trichorhinophalangeal syndrome type I (OMIM:190350)
- WNT10B: tooth agenesis, selective, 8 (OMIM:617073, 3/3); Oligodontia (ORPHA:99798, frequent)
- ARL6: Bardet-Biedl syndrome (ORPHA:110, occasional)
- SMARCAL1: Schimke immuno-osseous dysplasia (ORPHA:1830, frequent); Schimke immuno-osseous dysplasia (OMIM:242900, 2/2)
- WDR19: Cranioectodermal dysplasia (ORPHA:1515, very frequent)
- BBS5: Bardet-Biedl syndrome (ORPHA:110, occasional)
- IKBKG: Incontinentia pigmenti (ORPHA:464, occasional)
- SMARCA2: blepharophimosis-impaired intellectual development syndrome (OMIM:619293, 1/12)
- REV3L: Moebius syndrome (ORPHA:570, occasional)
- SCAPER: Bardet-Biedl syndrome (ORPHA:110, occasional)
- CDK13 (cyclin dependent kinase 13): congenital heart defects, dysmorphic facial features, and intellectual developmental disorder (OMIM:617360, 1/7)
- PAX9 (paired box 9): Oligodontia (ORPHA:99798, frequent); tooth agenesis, selective, 3 (OMIM:604625, occasional)
- ZFX: intellectual developmental disorder, X-linked, syndromic 37 (OMIM:301118, 1/18)
- EDAR: ectodermal dysplasia 10A, hypohidrotic/hair/nail type, autosomal dominant (OMIM:129490); ectodermal dysplasia 10B, hypohidrotic/hair/tooth type, autosomal recessive (OMIM:224900, 1/1)
- ORC1: Meier-Gorlin syndrome 1 (OMIM:224690)
- FBXO28: developmental and epileptic encephalopathy 100 (OMIM:619777, 1/1)
- WNT10A: Oligodontia (ORPHA:99798, frequent)
- TGFA: Oligodontia (ORPHA:99798, frequent)
- BBS4: Bardet-Biedl syndrome (ORPHA:110, occasional)
- DLX3: tricho-dento-osseous syndrome (OMIM:190320); Tricho-dento-osseous syndrome (ORPHA:3352, frequent)
- GREM2: Selective Tooth Agenesis 9 (OMIM:617275, 1/7); Oligodontia (ORPHA:99798, frequent)
- SATB2: SATB2-associated syndrome due to a chromosomal rearrangement (ORPHA:251028, occasional)
- SEC23A: Craniolenticulosutural dysplasia (ORPHA:50814, very frequent)
- IFT140: Cranioectodermal dysplasia 5 (OMIM:621180, 2/2); short-rib thoracic dysplasia 9 with or without polydactyly (OMIM:266920, 1/1)
- BBS2: Bardet-Biedl syndrome (ORPHA:110, occasional)
- CLIP2: Williams syndrome (ORPHA:904, frequent)
- CCDC47: trichohepatoneurodevelopmental syndrome (OMIM:618268)
- B3GALT6: B3GALT6-related spondylodysplastic Ehlers-Danlos syndrome (ORPHA:536467, frequent)
- PIGA: multiple congenital anomalies-hypotonia-seizures syndrome 2 (OMIM:300868, 1/1); NEURODEVELOPMENTAL DISORDER WITH EPILEPSY AND HEMOCHROMATOSIS (OMIM:301072, 3/6)
- RHOA: ectodermal dysplasia with facial dysmorphism and acral, ocular, and brain anomalies (OMIM:618727, 3/7)
- WDR4: Galloway-Mowat syndrome 6 (OMIM:618347, 2/2)
- CEP290: Bardet-Biedl syndrome (ORPHA:110, occasional)
- EDA: X-linked hypohidrotic ectodermal dysplasia (OMIM:305100); X-linked hypohidrotic ectodermal dysplasia (ORPHA:181, very frequent); Oligodontia (ORPHA:99798, frequent)
- FAM20C: lethal osteosclerotic bone dysplasia (OMIM:259775, occasional)
- TONSL: SPONASTRIME dysplasia (ORPHA:93357, occasional)
- SMC3: Cornelia de Lange syndrome 3 (OMIM:610759, 2/9)
- BBS10: Bardet-Biedl syndrome (ORPHA:110, occasional)
- STX1A: Williams syndrome (ORPHA:904, frequent)
- RMRP: anauxetic dysplasia 1 (OMIM:607095, 2/2)
- TMEM270: Williams syndrome (ORPHA:904, frequent)
- EDA2R: X-linked hypohidrotic ectodermal dysplasia (ORPHA:181, very frequent)
- VPS37D: Williams syndrome (ORPHA:904, frequent)
- BAZ1B: Williams syndrome (ORPHA:904, frequent)
- UBE3B: Oculocerebrofacial syndrome, Kaufman type (ORPHA:2707, frequent)
- MKKS: Bardet-Biedl syndrome (ORPHA:110, occasional)
- TTC8: Bardet-Biedl syndrome (ORPHA:110, occasional)
- BUD23: Williams syndrome (ORPHA:904, frequent)
- IFT74: Bardet-Biedl syndrome (ORPHA:110, occasional)
- HS2ST1: neurofacioskeletal syndrome with or without renal agenesis (OMIM:619194, 1/1)
- CDH3: EEM syndrome (OMIM:225280); EEM syndrome (ORPHA:1897, frequent)
- NOP10: dyskeratosis congenita, autosomal recessive 1 (OMIM:224230)
- TM2D3 (TM2 domain containing 3): neurocardiorenal malformation syndrome (OMIM:621379, 2/2)
- IFT122: Cranioectodermal dysplasia (ORPHA:1515, very frequent); cranioectodermal dysplasia 1 (OMIM:218330)
- MKS1: Bardet-Biedl syndrome (ORPHA:110, occasional)
- MCOLN1: Mucolipidosis type IV (ORPHA:578, occasional)
- LEF1: Ectodermal dysplasia 17 with or without limb malformations (OMIM:621224, 1/1)
- GTF2I: Williams syndrome (ORPHA:904, frequent)
- CHSY1: Temtamy preaxial brachydactyly syndrome (ORPHA:363417, occasional); temtamy preaxial brachydactyly syndrome (OMIM:605282, 10/10)
- EYA1: branchiootorenal syndrome 1 (OMIM:113650)
- EVC: Ellis-Van Creveld syndrome (ORPHA:289, frequent)
- PIGF: onychodystrophy, osteodystrophy, impaired intellectual development, and seizures syndrome (OMIM:619356, 1/2)
- PCGF2 (polycomb group ring finger 2): turnpenny-fry syndrome (OMIM:618371)
- H4C5: Tessadori-Van Haaften neurodevelopmental syndrome 3 (OMIM:619950, 1/17)
- MAPRE2: skin creases, congenital symmetric circumferential, 2 (OMIM:616734, occasional)
- CKAP2L: Filippi syndrome (OMIM:272440)
- SRCAP: Floating-Harbor syndrome (OMIM:136140, 2/5); Floating-Harbor syndrome (ORPHA:2044, occasional)
- RECQL4: Rothmund-Thomson syndrome type 2 (OMIM:268400); Rothmund-Thomson syndrome type 2 (ORPHA:221016, occasional)
- BBS7 (Bardet-Biedl syndrome 7): Bardet-Biedl syndrome (ORPHA:110, occasional)
- NFIX: Marshall-Smith syndrome (OMIM:602535, 1/2)
- IDUA: Hurler syndrome (OMIM:607014)
- IRF6: Oligodontia (ORPHA:99798, frequent)
- SMOC2: dentin dysplasia type I (OMIM:125400, 2/2)
- PITX2: Axenfeld-Rieger syndrome (ORPHA:782, occasional); Axenfeld-Rieger syndrome type 1 (OMIM:180500, 1/1)
- IFT43: Cranioectodermal dysplasia (ORPHA:1515, very frequent)
- LMBRD2: developmental delay with variable neurologic and brain abnormalities (OMIM:619694, 1/10)
- KIAA0753: short-rib thoracic dysplasia 21 without polydactyly (OMIM:619479, 2/4)
- RBBP8: Seckel syndrome 2 (OMIM:606744, 1/1)
- GHR: Laron syndrome (ORPHA:633, very frequent)
- PRKD1: congenital heart defects and ectodermal dysplasia (OMIM:617364, 1/3)
- PLXND1: Moebius syndrome (ORPHA:570, occasional)
- GJA1: oculodentodigital dysplasia (OMIM:164200)
- CFAP418: Bardet-Biedl syndrome (ORPHA:110, occasional)
- TRIM32: Bardet-Biedl syndrome (ORPHA:110, occasional)
- SLC25A24: Fontaine progeroid syndrome (OMIM:612289)
- DNAJC30: Williams syndrome (ORPHA:904, frequent)
- NCF1: Williams syndrome (ORPHA:904, frequent)
- LIMK1: Williams syndrome (ORPHA:904, frequent)
- IFT172: Bardet-Biedl syndrome (ORPHA:110, occasional)
- KCTD1: dental radicular dysplasia (OMIM:621434, 1/9)
- KAT6B: blepharophimosis - intellectual disability syndrome, SBBYS type (OMIM:603736)
- PCNT: microcephalic osteodysplastic primordial dwarfism type II (OMIM:210720, occasional); Microcephalic osteodysplastic primordial dwarfism type II (ORPHA:2637, frequent)
- WDR35: cranioectodermal dysplasia 2 (OMIM:613610, 2/2); Cranioectodermal dysplasia (ORPHA:1515, very frequent); short-rib thoracic dysplasia 7 with or without polydactyly (OMIM:614091)
- C1S: Periodontal Ehlers-Danlos syndrome (ORPHA:75392, frequent)
- MAPK1: Noonan syndrome 13 (OMIM:619087, 1/7)
- SCLT1: Bardet-Biedl syndrome (ORPHA:110, occasional)
- NPHP1 (nephrocystin 1): Bardet-Biedl syndrome (ORPHA:110, occasional)
- PRIM1: primordial dwarfism-immunodeficiency-lipodystrophy syndrome (OMIM:620005, 1/5)
- SUMO1: Oligodontia (ORPHA:99798, frequent)
- C1R: Periodontal Ehlers-Danlos syndrome (ORPHA:75392, frequent)
- ATP6V0A2: wrinkly skin syndrome (OMIM:278250)
- PRKACB: Ellis-Van Creveld syndrome (ORPHA:289, frequent)
- NECTIN1: cleft lip/palate-ectodermal dysplasia syndrome (OMIM:225060)
- FGFR3 (fibroblast growth factor receptor 3): lacrimoauriculodentodigital syndrome 2 (OMIM:620192, 4/5); Lacrimoauriculodentodigital syndrome (ORPHA:2363, occasional)
- TP63: ectrodactyly, ectodermal dysplasia, and cleft lip-palate syndrome 3 (OMIM:604292); ADULT syndrome (OMIM:103285); Rapp-Hodgkin syndrome (OMIM:129400); 1 more
- CDH11: Teebi hypertelorism syndrome 2 (OMIM:619736, 3/19)
- KDM6A: Kabuki syndrome (ORPHA:2322, frequent); Kabuki syndrome 1 (OMIM:147920, 3/5)
- SCNM1: orofaciodigital syndrome 19 (OMIM:620107, 1/4)
- CNTNAP2: cortical dysplasia-focal epilepsy syndrome (OMIM:610042, 1/42)
- DNAJC21: bone marrow failure syndrome 3 (OMIM:617052)
- FOXC1: Axenfeld-Rieger syndrome (ORPHA:782, occasional); Axenfeld-Rieger syndrome type 3 (OMIM:602482, 4/9)
- ELN: Williams syndrome (ORPHA:904, frequent); Williams-Beuren syndrome (OMIM:194050, frequent)
- GJA8: chromosome 1q21.1 deletion syndrome (OMIM:612474, 1/21)
- HEPHL1: pili torti-developmental delay-neurological abnormalities syndrome (OMIM:261990, 1/1)
- FGFR1: Oligodontia (ORPHA:99798, frequent)
- BCL11B (BCL11 transcription factor B): intellectual developmental disorder with speech delay, dysmorphic facies, and t-cell abnormalities (OMIM:618092, 5/12)
- ITPR3: immunodeficiency 133 (OMIM:621254, 1/4)
- EVC2: Ellis-Van Creveld syndrome (ORPHA:289, frequent)
- SDCCAG8: Bardet-Biedl syndrome (ORPHA:110, occasional)
- PYCR1: autosomal recessive cutis laxa type 2B (OMIM:612940, 1/1)
- WDPCP: Bardet-Biedl syndrome (ORPHA:110, occasional)
- PIGL: CHIME syndrome (ORPHA:3474, very frequent)
- TCF12: hypogonadotropic hypogonadism 26 with or without anosmia (OMIM:619718, 1/13)
- CHST3: spondyloepiphyseal dysplasia with congenital joint dislocations (OMIM:143095); Larsen-like syndrome, B3GAT3 type (OMIM:245600)
- ADNP: ADNP-related multiple congenital anomalies - intellectual disability - autism spectrum disorder (OMIM:615873, 1/10)
- MSX1: Oligodontia (ORPHA:99798, frequent)
- GJB2: autosomal dominant keratitis-ichthyosis-hearing loss syndrome (OMIM:148210, 1/1)
- SIX1: branchiootorenal syndrome 1 (OMIM:113650)
- P4HB: Cole-Carpenter syndrome 1 (OMIM:112240)
- LAMA3: Laryngo-onycho-cutaneous syndrome (ORPHA:2407, frequent)
- FGF3 (fibroblast growth factor 3): Deafness with labyrinthine aplasia, microtia, and microdontia (ORPHA:90024, very frequent); deafness with labyrinthine aplasia, microtia, and microdontia (OMIM:610706, 12/12)
- BBS9: Bardet-Biedl syndrome (ORPHA:110, occasional)
- MLXIPL: Williams-Beuren syndrome (OMIM:194050, frequent)
- METTL27: Williams syndrome (ORPHA:904, frequent)
- RBSN: Kariminejad neurodevelopmental syndrome (OMIM:620937, 1/1)
- GJA5: chromosome 1q21.1 deletion syndrome (OMIM:612474, 1/21)
- EIF4H: Williams syndrome (ORPHA:904, frequent)
- IFT27: Bardet-Biedl syndrome (ORPHA:110, occasional)
- TFAP2A: Branchio-oculo-facial syndrome (ORPHA:1297, frequent)
- ANAPC1: Rothmund-Thomson syndrome type 1 (ORPHA:221008, occasional)
- CTCF: CTCF-related neurodevelopmental disorder (ORPHA:363611, occasional)
- IFT52: Cranioectodermal dysplasia (ORPHA:1515, very frequent)
- BBIP1 (BBSome interacting protein 1): Bardet-Biedl syndrome (ORPHA:110, occasional)
- LZTFL1: Bardet-Biedl syndrome (ORPHA:110, occasional)
- RFC2: Williams syndrome (ORPHA:904, frequent)
- KMT2D: Kabuki syndrome (ORPHA:2322, frequent); Kabuki syndrome 1 (OMIM:147920, 3/5)
- UBR1: Johanson-Blizzard syndrome (ORPHA:2315, frequent)
- PLXNA1: Dworschak-Punetha neurodevelopmental syndrome (OMIM:619955, 1/7)
- CEP19: Bardet-Biedl syndrome (ORPHA:110, occasional)
- GTF2IRD2: Williams syndrome (ORPHA:904, frequent)
- CACNA1C: Timothy syndrome (OMIM:601005, 17/17)
- PRKACA: Ellis-Van Creveld syndrome (ORPHA:289, frequent)

Further genes annotated to more specific terms (8):
- ATP6V1B2 (ATPase H+ transporting V1 subunit B2)
- ERCC1 (ERCC excision repair 1, endonuclease non-catalytic subunit)
- ERCC4 (ERCC excision repair 4, endonuclease catalytic subunit)
- ERCC6 (ERCC excision repair 6, chromatin remodeling factor)
- ERCC8 (ERCC excision repair 8, CSA ubiquitin ligase complex subunit)
- LAMB3 (laminin subunit beta 3)
- SNRPN (small nuclear ribonucleoprotein polypeptide N)
- TMCO1 (transmembrane and coiled-coil domains 1)

Identifier: HP:0000691
Synonyms: Decreased size of tooth; Decreased width of tooth; Small teeth; Small tooth; Tooth hypoplasia; Tooth hypotrophy
Parent terms: is a Abnormal dental morphology
Child terms with annotated genes: Generalized microdontia (1); Microdontia of primary teeth (10); Small, conical teeth (3)
